Phenotype: ciliary rootlet
Species: Drosophila melanogaster
Database: FlyBase phenotype annotations (phenotypic class, or the anatomical structure affected)

Genes whose perturbation gives this phenotype (3):
- Gorab (Golgin, RAB6 interacting): Gorab<1> (adult stage) PMID:29892014
- Sas-6 (Spindle assembly abnormal 6): Sas-6<c02901> PMID:26483560
- Rcd4 (Reduction in Cnn dots 4): Rcd4<1> (absent) PMID:32543652; Rcd4<2> (absent) PMID:32543652
